# autosomal recessive craniometaphyseal dysplasia

Organism: Xenopus tropicalis
Source: Alliance of Genome Resources disease annotations
Evidence codes: IEA electronic annotation

A craniometaphyseal dysplasia that has material basis in homozygous mutation in the GJA1 gene on chromosome 6q22.

Associated genes (1):
- gja1 (gap junction protein alpha 1): implicated via orthology, IEA based on GJA1 (Hsa), Gja1 (Mmu)

Identifier: DOID:0080802
Synonyms: CMDR; craniometaphyseal dysplasia, autosomal recessive type
Parent terms: is a autosomal recessive disease; is a craniometaphyseal dysplasia; is a Crouzon syndrome
